Phenotype: resistance to chemicals: decreased (ibuprofen)
Species: Saccharomyces cerevisiae S288C
Database: Saccharomyces Genome Database phenotype annotations
Parent terms: is a resistance to chemicals: decreased

Genes whose perturbation gives this phenotype (6):
- INA22 (Ina22p): null, heterozygous diploid, systematic mutation set PMID:14718172
- UBA2 (E1 ubiquitin-activating protein UBA2): null, heterozygous diploid, systematic mutation set PMID:14718172
- YGL260W (uncharacterized protein): null, heterozygous diploid, systematic mutation set PMID:14718172
- MGP12 (Mgp12p): null, heterozygous diploid, systematic mutation set PMID:14718172
- YMR187C (uncharacterized protein): null, heterozygous diploid, systematic mutation set PMID:14718172
- BCP1 (protein-transporting protein BCP1): null, heterozygous diploid, systematic mutation set PMID:14718172
